# isoprenaline

Organism: Homo sapiens
Source: DrugCentral

Targets (31):
- ADRB1 (adrenoceptor beta 1): agonist; mechanism of action; pEC50 9; gpcr
- ADRB2 (adrenoceptor beta 2): agonist; mechanism of action; pEC50 9.8; gpcr
- ADRB3 (adrenoceptor beta 3): agonist; pEC50 8.5; gpcr
- DRD2 (dopamine receptor D2): pKi 4.92; gpcr
- DRD3 (dopamine receptor D3): pKi 5.33; gpcr
- DRD4 (dopamine receptor D4): pKi 5.54; gpcr
- TAS2R1 (taste 2 receptor member 1): pEC50 8.31; gpcr
- TAS2R10 (taste 2 receptor member 10): pEC50 8.31; gpcr
- TAS2R13 (taste 2 receptor member 13): pEC50 8.31; gpcr
- TAS2R14 (taste 2 receptor member 14): pEC50 8.31; gpcr
- TAS2R16 (taste 2 receptor member 16): pEC50 8.31; gpcr
- TAS2R19 (taste 2 receptor member 19): pEC50 8.31; gpcr
- TAS2R20 (taste 2 receptor member 20): pEC50 8.31; gpcr
- TAS2R3 (taste 2 receptor member 3): pEC50 8.31; gpcr
- TAS2R30 (taste 2 receptor member 30): pEC50 8.31; gpcr
- TAS2R31 (taste 2 receptor member 31): pEC50 8.31; gpcr
- TAS2R38 (taste 2 receptor member 38): pEC50 8.31; gpcr
- TAS2R39 (taste 2 receptor member 39): pEC50 8.31; gpcr
- TAS2R4 (taste 2 receptor member 4): pEC50 8.31; gpcr
- TAS2R40 (taste 2 receptor member 40): pEC50 8.31; gpcr
- TAS2R41 (taste 2 receptor member 41): pEC50 8.31; gpcr
- TAS2R42 (taste 2 receptor member 42): pEC50 8.31; gpcr
- TAS2R43 (taste 2 receptor member 43): pEC50 8.31; gpcr
- TAS2R45 (taste 2 receptor member 45): pEC50 8.31; gpcr
- TAS2R46 (taste 2 receptor member 46): pEC50 8.31; gpcr
- TAS2R5 (taste 2 receptor member 5): pEC50 8.31; gpcr
- TAS2R50 (taste 2 receptor member 50): pEC50 8.31; gpcr
- TAS2R60 (taste 2 receptor member 60): pEC50 8.31; gpcr
- TAS2R7 (taste 2 receptor member 7): pEC50 8.31; gpcr
- TAS2R8 (taste 2 receptor member 8): pEC50 8.31; gpcr
- TAS2R9 (taste 2 receptor member 9): pEC50 8.31; gpcr
